# seam cell (part 2 of 2)

Organism: Caenorhabditis elegans
Source: Alliance of Genome Resources curated wild-type expression

a group of hypodermal cells that lie along the apical midline of the hypodermis, at the extreme left and right sides between nose and tail

Genes expressed here, continued:
- grd-14: (Nematoda Life Stage, in situ reporter) PMID:15338614
- ptr-4 (SSD domain-containing protein): (L4 larva Ce, expression assay) PMID:34740248
- cct-2: (Nematoda Life Stage, in situ reporter) PMID:15338614
- dyf-7: (Nematoda Life Stage, in situ reporter) PMID:15338614
- wrt-5: (Nematoda Life Stage, in situ reporter) PMID:10523520
- let-653: (Nematoda Life Stage, in situ reporter) PMID:15338614
- nhr-129: (L2 larva Ce, in situ reporter) PMID:22901814
- blmp-1 (B lymphocyte-induced maturation protein 1 homolog): (Nematoda Life Stage, in situ reporter) PMID:24613396
- samt-1: (Nematoda Life Stage, in situ reporter) PMID:15338614
- toe-4: (Nematoda Life Stage, in situ reporter) PMID:15338614
- metr-1: (Nematoda Life Stage, in situ reporter) PMID:15338614
- egl-20: (Nematoda Life Stage, expression assay) PMID:30106379
- nhr-20: (Nematoda Life Stage, in situ reporter) PMID:15338614
- tba-8: (Nematoda Life Stage, RNA in situ) PMID:7581456
- pah-1 (Phenylalanine-4-hydroxylase): (Nematoda Life Stage, immunohistochemistry) PMID:10928216
- ubc-3: (Nematoda Life Stage, in situ reporter) PMID:15338614
- nhr-71 (Nuclear hormone receptor family member nhr-71): (Nematoda Life Stage, in situ reporter) PMID:17244357
- che-14: (Nematoda Life Stage, in situ reporter) PMID:10996790
- gly-1: (Nematoda Life Stage, in situ reporter) PMID:11744632
- cut-1: (Nematoda Life Stage, in situ reporter) PMID:15936343; (Nematoda Life Stage, in situ reporter) PMID:1864469
- nhr-81: (Nematoda Life Stage, in situ reporter) PMID:10545240
- pry-1: (Nematoda Life Stage, expression assay) PMID:29348144; (Nematoda Life Stage, in situ reporter) PMID:24569038; 1 more
- Y43F4A.1: (Nematoda Life Stage, in situ reporter) PMID:15338614
- rcan-1: (Nematoda Life Stage, in situ reporter) PMID:12684004; (Nematoda Life Stage, in situ reporter) PMID:27871170
- ppk-1: (Nematoda Life Stage, in situ reporter) PMID:18037397
- Y42G9A.3: (Nematoda Life Stage, in situ reporter) PMID:15338614
- aakg-5: (Nematoda Life Stage, in situ reporter) PMID:24516399
- ampd-1: (Nematoda Life Stage, in situ reporter) PMID:15338614
- exoc-7: (Nematoda Life Stage, in situ reporter) PMID:22389680
- eif-3.E (Eukaryotic translation initiation factor 3 subunit E): (Nematoda Life Stage, in situ reporter) PMID:15338614
- inx-13: (Nematoda Life Stage, immunohistochemistry) PMID:12064609
- rsp-8: (Nematoda Life Stage, in situ reporter) PMID:15338614
- ess-2: (Nematoda Life Stage, in situ reporter) PMID:25194163
- dsh-2: (Nematoda Life Stage, expression assay) PMID:29348144
- ehbp-1 (EH domain-binding protein 1): (Nematoda Life Stage, in situ reporter) PMID:20573983
- nhr-168: (Nematoda Life Stage, in situ reporter) PMID:11997343
- mbf-1: (Nematoda Life Stage, in situ reporter) PMID:15338614
- cogc-3: (Nematoda Life Stage, immunohistochemistry) PMID:16354716
- ttm-1: (Nematoda Life Stage, in situ reporter) PMID:23717214
- nath-10 (RNA cytidine acetyltransferase): (L1 larva Ce, RNA in situ) PMID:34084768
- acs-3: (Nematoda Life Stage, in situ reporter) PMID:20889131
- frk-1 (Fer-related kinase 1): (embryo Ce, in situ reporter) PMID:26358719; (L1 larva Ce, in situ reporter) PMID:26358719; 2 more
- pod-2: (Nematoda Life Stage, in situ reporter) PMID:15338614
- lin-4: (adult Ce, in situ reporter) PMID:16217741; (L2 larva Ce, in situ reporter) PMID:16217741; 8 more
- egl-18: (Nematoda Life Stage, immunohistochemistry) PMID:11532911; (Nematoda Life Stage, in situ reporter) PMID:17244357; 2 more
- R166.2: (Nematoda Life Stage, in situ reporter) PMID:15338614
- pdi-3: (Nematoda Life Stage, in situ reporter) PMID:12424233
- mom-5: (Nematoda Life Stage, expression assay) PMID:29348144
- cest-24: (Nematoda Life Stage, in situ reporter) PMID:15028283
- mlt-7: (Nematoda Life Stage, in situ reporter) PMID:19406744
- hda-1: (Nematoda Life Stage, in situ reporter) PMID:15338614
- srp-2: (Nematoda Life Stage, in situ reporter) PMID:14739286
- ten-1: (Nematoda Life Stage, in situ reporter) PMID:15936327
- lin-25: (Nematoda Life Stage, immunohistochemistry) PMID:9806929
- let-607: (Nematoda Life Stage, in situ reporter) PMID:17244357
- fhod-1: (Nematoda Life Stage, immunohistochemistry) PMID:24778933
- lin-46: (L4 larva Ce, expression assay) PMID:34496246; (L2-L3 lethargus Ce, in situ reporter) PMID:15073154; 2 more
- gmap-2: (Nematoda Life Stage, in situ reporter) PMID:36339267
- kin-19: (Nematoda Life Stage, in situ reporter) PMID:21127398
- nhr-113: (Nematoda Life Stage, in situ reporter) PMID:17244357
- F08G12.1: (Nematoda Life Stage, in situ reporter) PMID:15338614
- rpl-32: (Nematoda Life Stage, in situ reporter) PMID:15338614
- hmr-1: (larva Ce, in situ reporter) PMID:30389847; (adult Ce, in situ reporter) PMID:30389847
- sqv-4: (Nematoda Life Stage, immunohistochemistry) PMID:12391315
- tag-123 (Transmembrane 9 superfamily member): (Nematoda Life Stage, in situ reporter) PMID:15338614
- amph-1: (newly molted young adult hermaphrodite Ce, in situ reporter) PMID:26506308
- T04C9.1: (Nematoda Life Stage, in situ reporter) PMID:15338614
- arx-2 (Actin-related protein 2): (Nematoda Life Stage, expression assay) PMID:28399395
- nrd-1: (Nematoda Life Stage, in situ reporter) PMID:15338614
- mcm-4: (Nematoda Life Stage, immunohistochemistry) PMID:21146520
- hpk-1: (L3 larva Ce, in situ reporter) PMID:29036198
- ddx-17: (Nematoda Life Stage, in situ reporter) PMID:15338614
- rnt-1: (Nematoda Life Stage, in situ reporter) PMID:11756550; (Nematoda Life Stage, in situ reporter) PMID:15338614; 5 more
- mir-230: (Nematoda Life Stage, in situ reporter) PMID:18981266
- ttr-3: (Nematoda Life Stage, in situ reporter) PMID:26048561
- nstp-4 (UDP-N-acetylglucosamine/UDP-N-acetylgalactosaminetransporter nstp-4): (Nematoda Life Stage, in situ reporter) PMID:17652078; (Nematoda Life Stage, in situ reporter) PMID:15338614
- K10B3.1: (Nematoda Life Stage, in situ reporter) PMID:15338614
- eps-8 (SAM domain-containing protein;SH3 domain-containing protein): (Nematoda Life Stage, in situ reporter) PMID:16688213
- mir-71 (ncRNA): (Nematoda Life Stage, in situ reporter) PMID:18981266
- lbp-5: (Nematoda Life Stage, in situ reporter) PMID:21697096; (Nematoda Life Stage, in situ reporter) PMID:15338614
- bub-1: (Nematoda Life Stage, in situ reporter) PMID:11997343
- tsp-15: (Nematoda Life Stage, in situ reporter) PMID:23028364
- mir-43: (Nematoda Life Stage, in situ reporter) PMID:18794350
- dac-1: (Nematoda Life Stage, in situ reporter) PMID:17244357; (Nematoda Life Stage, in situ reporter) PMID:15338614
- nhr-37: (Nematoda Life Stage, in situ reporter) PMID:17244357
- lin-10: (Nematoda Life Stage, in situ reporter) PMID:15338614
- rml-4: (Nematoda Life Stage, in situ reporter) PMID:27009306
- wrt-2: (Nematoda Life Stage, in situ reporter) PMID:10523520; (embryo Ce, in situ reporter) PMID:32550385; 1 more
- cwn-1: (Nematoda Life Stage, in situ reporter) PMID:16930586; (Nematoda Life Stage, in situ reporter) PMID:23879250
- viln-1: (Nematoda Life Stage, in situ reporter) PMID:15338614
- lin-13: (Nematoda Life Stage, in situ reporter) PMID:10880475
- pan-1: (Nematoda Life Stage, in situ reporter) PMID:23682709; (Nematoda Life Stage, expression assay) PMID:33950834
- nhr-150: (Nematoda Life Stage, in situ reporter) PMID:17244357
- gly-16: (Nematoda Life Stage, in situ reporter) PMID:11744632
- mir-34: (Nematoda Life Stage, in situ reporter) PMID:27905558
- grd-16: (Nematoda Life Stage, in situ reporter) PMID:15338614; (Nematoda Life Stage, in situ reporter) PMID:17076889
- agmo-1: (Nematoda Life Stage, in situ reporter) PMID:25808955
- pes-7: (Nematoda Life Stage, in situ reporter) PMID:15338614
- mir-56: (Nematoda Life Stage, in situ reporter) PMID:20421599
- his-44: (Nematoda Life Stage, in situ reporter) PMID:15338614
- adk-1: (Nematoda Life Stage, in situ reporter) PMID:15338614
- nhr-85: (Nematoda Life Stage, expression assay) PMID:37927911
- vha-15: (Nematoda Life Stage, in situ reporter) PMID:15338614
- rig-4: (Nematoda Life Stage, in situ reporter) PMID:19341471
- sgcb-1: (Nematoda Life Stage, in situ reporter) PMID:17848203
- ref-1: (Nematoda Life Stage, in situ reporter) PMID:15935777
- ntfc-1: (Nematoda Life Stage, in situ reporter) PMID:15338614
- lonp-1: (Nematoda Life Stage, in situ reporter) PMID:15338614
- hex-4 (beta-N-acetylhexosaminidase): (Nematoda Life Stage, in situ reporter) PMID:17636254
- syx-6: (Nematoda Life Stage, in situ reporter) PMID:15338614; (Nematoda Life Stage, in situ reporter) PMID:17712020
- mel-11: (Nematoda Life Stage, in situ reporter) PMID:10208747
- srd-39 (Serpentine Receptor, class D (delta)): (Nematoda Life Stage, in situ reporter) PMID:15338614
- ceh-93: (Nematoda Life Stage, in situ reporter) PMID:17244357
- baz-2: (Nematoda Life Stage, in situ reporter) PMID:10850666
- pifk-1B: (Nematoda Life Stage, in situ reporter) PMID:15338614
- sma-9: (Nematoda Life Stage, in situ reporter) PMID:14627718
- atg-3: (Nematoda Life Stage, in situ reporter) PMID:15338614
- gly-12: (Nematoda Life Stage, in situ reporter) PMID:15338614
- F47B7.2: (Nematoda Life Stage, in situ reporter) PMID:15338614
- Y75B8A.7: (Nematoda Life Stage, in situ reporter) PMID:15338614
- col-129: (Nematoda Life Stage, in situ reporter) PMID:15338614
- T14B1.1: (Nematoda Life Stage, in situ reporter) PMID:16458514
- dnj-20: (Nematoda Life Stage, in situ reporter) PMID:15338614
- dyn-1: (Nematoda Life Stage, in situ reporter) PMID:15338614
- srz-94: (Nematoda Life Stage, in situ reporter) PMID:15338614
- tes-1: (Nematoda Life Stage, expression assay) PMID:36384139
- mlc-5: (Nematoda Life Stage, in situ reporter) PMID:15338614
- sop-3: (Nematoda Life Stage, in situ reporter) PMID:11171401
- frm-4: (Nematoda Life Stage, in situ reporter) PMID:15338614
- col-7: (Nematoda Life Stage, in situ reporter) PMID:7671811
- lnkn-1 (Protein linkin): (L4 larva Ce, in situ reporter) PMID:25437307; (adult Ce, in situ reporter) PMID:25437307; 2 more
- frl-1: (Nematoda Life Stage, in situ reporter) PMID:15338614
- lin-29: (L3 larva Ce, in situ reporter) PMID:32223899; (Nematoda Life Stage, immunohistochemistry) PMID:9986728; 3 more
- mstr-1: (Nematoda Life Stage, in situ reporter) PMID:15338614
- nck-1: (Nematoda Life Stage, in situ reporter) PMID:21443870; (Nematoda Life Stage, in situ reporter) PMID:15338614
- timp-1: (Nematoda Life Stage, in situ reporter) PMID:30992386
- gly-3: (Nematoda Life Stage, in situ reporter) PMID:15338614
- mir-84: (Nematoda Life Stage, in situ reporter) PMID:17065234; (Nematoda Life Stage, in situ reporter) PMID:18981266; 2 more
- grd-13: (Nematoda Life Stage, in situ reporter) PMID:17076889; (Nematoda Life Stage, in situ reporter) PMID:15338614
- C09F5.1 (BRICHOS domain-containing protein;BRICHOS domain-containing protein C09F5.1): (larva Ce, in situ reporter) PMID:29534049; (3-fold embryo Ce, in situ reporter) PMID:29534049
- F23F1.5: (Nematoda Life Stage, in situ reporter) PMID:15338614
- mir-249: (Nematoda Life Stage, in situ reporter) PMID:19235721
- mel-32: (Nematoda Life Stage, in situ reporter) PMID:15338614
- nas-36: (Nematoda Life Stage, in situ reporter) PMID:15255192
- dsh-1: (Nematoda Life Stage, expression assay) PMID:29348144
- copa-1: (Nematoda Life Stage, in situ reporter) PMID:15338614
- mir-53: (Nematoda Life Stage, in situ reporter) PMID:20421599; (Nematoda Life Stage, in situ reporter) PMID:18981266
- mrp-1: (Nematoda Life Stage, in situ reporter) PMID:15983401
- cnb-1: (Nematoda Life Stage, immunohistochemistry) PMID:12221132
- epn-1: (Nematoda Life Stage, in situ reporter) PMID:15338614
- nud-2: (Nematoda Life Stage, in situ reporter) PMID:16996038
- mir-52: (Nematoda Life Stage, in situ reporter) PMID:20421599
- bgnt-1.8: (Nematoda Life Stage, in situ reporter) PMID:17244357
- col-49 (Cuticle collagen 49): (Nematoda Life Stage, in situ reporter) PMID:24569038
- daf-16: (Nematoda Life Stage, in situ reporter) PMID:16458514; (Nematoda Life Stage, in situ reporter) PMID:23586691
- R09B5.11: (Nematoda Life Stage, in situ reporter) PMID:23826391
- mab-10: (Nematoda Life Stage, RNA in situ) PMID:21862562; (Nematoda Life Stage, in situ reporter) PMID:21862562
- cnt-2: (Nematoda Life Stage, in situ reporter) PMID:15338614
- C06G1.1: (embryo Ce, in situ reporter) PMID:25317948; (L4 larva Ce, in situ reporter) PMID:25317948; 1 more
- snr-1: (Nematoda Life Stage, in situ reporter) PMID:15338614
- rsd-3: (Nematoda Life Stage, in situ reporter) PMID:27306325
- cnc-4: (Nematoda Life Stage, in situ reporter) PMID:19875417
- ant-1.2: (Nematoda Life Stage, in situ reporter) PMID:18498090
- gsk-3: (Nematoda Life Stage, expression assay) PMID:29348144
- mir-87: (all stages Ce, in situ reporter) PMID:20226079
- col-38: (Nematoda Life Stage, in situ reporter) PMID:24569038
- ngat-1: (larva Ce, in situ reporter) PMID:28817611; (adult Ce, in situ reporter) PMID:28817611
- rps-4: (Nematoda Life Stage, in situ reporter) PMID:15338614
- mir-57: (Nematoda Life Stage, in situ reporter) PMID:20824072
- T07D10.3: (Nematoda Life Stage, in situ reporter) PMID:17244357
- hir-1: (all stages Ce, in situ reporter) PMID:30279166
- T22D1.3: (Nematoda Life Stage, in situ reporter) PMID:15338614
- gldi-7: (Nematoda Life Stage, in situ reporter) PMID:15338614
- bet-1: (Nematoda Life Stage, in situ reporter) PMID:20181741
- nhr-77: (Nematoda Life Stage, in situ reporter) PMID:10545240
- sta-2: (Nematoda Life Stage, in situ reporter) PMID:21575913
- pinn-1: (Nematoda Life Stage, in situ reporter) PMID:15338614
- hsp-4: (L2d larva Ce, in situ reporter) PMID:30908491; (Nematoda Life Stage, in situ reporter) PMID:15338614; 2 more
- acn-1: (Nematoda Life Stage, in situ reporter) PMID:14559923
- clh-1: (Nematoda Life Stage, in situ reporter) PMID:33492228; (Nematoda Life Stage, in situ reporter) PMID:10610763; 1 more
- cacn-1: (Nematoda Life Stage, in situ reporter) PMID:24999833
- tat-3: (Nematoda Life Stage, in situ reporter) PMID:18831765
- K10C3.4: (Nematoda Life Stage, in situ reporter) PMID:18824511
- H16D19.3: (Nematoda Life Stage, in situ reporter) PMID:17244357
- rnr-1: (Nematoda Life Stage, in situ reporter) PMID:15338614
- bro-1: (Nematoda Life Stage, expression assay) PMID:15156192; (Nematoda Life Stage, in situ reporter) PMID:17933794; 1 more
- sir-2.2: (Nematoda Life Stage, in situ reporter) PMID:15338614
- bed-3: (Nematoda Life Stage, in situ reporter) PMID:20005870
- ger-1: (Nematoda Life Stage, in situ reporter) PMID:17244357
- lgg-1: (Nematoda Life Stage, in situ reporter) PMID:12958363; (Nematoda Life Stage, in situ reporter) PMID:21611156; 1 more
- ptr-18 (Patched-related protein 18): (3-fold embryo Ce, in situ reporter) PMID:33872306
- C25E10.12: (Nematoda Life Stage, in situ reporter) PMID:15338614
- nhr-41: (Nematoda Life Stage, in situ reporter) PMID:14738886; (Nematoda Life Stage, in situ reporter) PMID:17244357
- rnf-121: (Nematoda Life Stage, in situ reporter) PMID:20357004
- T23B12.6: (Nematoda Life Stage, in situ reporter) PMID:15338614
- srh-266: (Nematoda Life Stage, in situ reporter) PMID:29293491
- tmed-10: (Nematoda Life Stage, in situ reporter) PMID:15338614
- nhr-127: (Nematoda Life Stage, in situ reporter) PMID:11997343
- gid-8 (CTLH domain-containing protein): (Nematoda Life Stage, in situ reporter) PMID:21611156; (Nematoda Life Stage, in situ reporter) PMID:15338614
- sel-7: (Nematoda Life Stage, in situ reporter) PMID:19500563
- idha-1 (putative isocitrate dehydrogenase): (Nematoda Life Stage, in situ reporter) PMID:15338614
- Y57G11C.20: (Nematoda Life Stage, in situ reporter) PMID:15338614
- ets-4: (Nematoda Life Stage, in situ reporter) PMID:20862312; (Nematoda Life Stage, in situ reporter) PMID:11175356
- sams-3: (Nematoda Life Stage, in situ reporter) PMID:15338614
- ltd-1: (Nematoda Life Stage, in situ reporter) PMID:12204272; (Nematoda Life Stage, in situ reporter) PMID:11997343; 1 more
- atg-2 (Autophagy-related protein 2): (Nematoda Life Stage, in situ reporter) PMID:15338614
- rab-1: (Nematoda Life Stage, in situ reporter) PMID:15338614
- nhr-267: (Nematoda Life Stage, in situ reporter) PMID:15338614
- grd-10: (Nematoda Life Stage, in situ reporter) PMID:17076889; (Nematoda Life Stage, in situ reporter) PMID:15338614
- mig-22: (Nematoda Life Stage, immunohistochemistry) PMID:16982046; (Nematoda Life Stage, in situ reporter) PMID:15485872; 1 more
- dpf-2: (Nematoda Life Stage, in situ reporter) PMID:15338614
- snr-5: (Nematoda Life Stage, in situ reporter) PMID:15338614
- cdh-3: (Nematoda Life Stage, in situ reporter) PMID:9012534; (Nematoda Life Stage, RNA in situ) PMID:31488562
- nmy-2: (L2 larva Ce, in situ reporter) PMID:28615630; (3-fold embryo Ce, in situ reporter) PMID:28615630; 1 more
- srbc-58: (Nematoda Life Stage, in situ reporter) PMID:15338614; (Nematoda Life Stage, in situ reporter) PMID:29293491
- ubc-1 (Ubiquitin-conjugating enzyme E2 1): (Nematoda Life Stage, in situ reporter) PMID:15338614
- hch-1: (Nematoda Life Stage, in situ reporter) PMID:8861940
- mir-35: (Nematoda Life Stage, in situ reporter) PMID:18981266
- sax-1: (Nematoda Life Stage, in situ reporter) PMID:10982409
- gpb-1: (Nematoda Life Stage, immunohistochemistry) PMID:8752216
- noca-2: (Nematoda Life Stage, expression assay) PMID:36395330
- dnj-25: (Nematoda Life Stage, in situ reporter) PMID:15338614
- bli-1 (Cuticle collagen bli-1): (Nematoda Life Stage, in situ reporter) PMID:24569038
- rbm-26: (Nematoda Life Stage, in situ reporter) PMID:15338614; (Nematoda Life Stage, in situ reporter) PMID:17244357
- mom-2: (Nematoda Life Stage, in situ reporter) PMID:16930586; (Nematoda Life Stage, RNA in situ) PMID:21653614
- mir-247: (Nematoda Life Stage, in situ reporter) PMID:19235721
- let-754: (Nematoda Life Stage, in situ reporter) PMID:15338614
- wts-1: (adult Ce, in situ reporter) PMID:19737560; (3-fold embryo Ce, in situ reporter) PMID:19737560; 5 more
- lin-22: (Nematoda Life Stage, in situ reporter) PMID:29108019
- chup-1: (Nematoda Life Stage, in situ reporter) PMID:15338614
- cyk-4: (Nematoda Life Stage, in situ reporter) PMID:15338614
- mir-48: (L2 larva Ce, in situ reporter) PMID:16217741; (Nematoda Life Stage, in situ reporter) PMID:18981266; 3 more
- smp-1: (Nematoda Life Stage, in situ reporter) PMID:15936335; (Nematoda Life Stage, in situ reporter) PMID:11959817
- nas-7: (Nematoda Life Stage, in situ reporter) PMID:20109220
- dhhc-4: (Nematoda Life Stage, in situ reporter) PMID:15338614
- pop-1: (Nematoda Life Stage, immunohistochemistry) PMID:9458047
- yap-1: (Nematoda Life Stage, in situ reporter) PMID:23396260
- catp-6: (Nematoda Life Stage, in situ reporter) PMID:24130856
- ubr-1: (Nematoda Life Stage, in situ reporter) PMID:29649217
- vab-23: (Nematoda Life Stage, in situ reporter) PMID:21989912
- tli-1: (Nematoda Life Stage, in situ reporter) PMID:15338614
- somi-1: (Nematoda Life Stage, immunohistochemistry) PMID:21979920; (Nematoda Life Stage, in situ reporter) PMID:21979920
- aff-1: (Nematoda Life Stage, in situ reporter) PMID:17488621; (Nematoda Life Stage, in situ reporter) PMID:28283540
- zfp-1: (Nematoda Life Stage, in situ reporter) PMID:11997343
- lep-2: (all stages Ce, in situ reporter) PMID:26811380
- ddr-2: (Nematoda Life Stage, in situ reporter) PMID:23147028
- lin-39: (Nematoda Life Stage, in situ reporter) PMID:18981268
- grh-1: (larva Ce, expression assay) PMID:36688410
- mir-54 (ncRNA): (Nematoda Life Stage, in situ reporter) PMID:20421599
- efn-4: (Nematoda Life Stage, in situ reporter) PMID:26903502
- hpo-9: (Nematoda Life Stage, in situ reporter) PMID:15338614
- hda-4: (Nematoda Life Stage, in situ reporter) PMID:12054517
- grd-3: (Nematoda Life Stage, in situ reporter) PMID:10523520; (Nematoda Life Stage, RNA in situ) PMID:12176330
- mir-55: (Nematoda Life Stage, in situ reporter) PMID:20421599
- daf-42: (L2d-dauer ecdysis Ce, in situ reporter) PMID:37216205
- ncr-1: (Nematoda Life Stage, in situ reporter) PMID:15509773
- vab-15: (Nematoda Life Stage, in situ reporter) PMID:11333230
- cki-2: (Nematoda Life Stage, in situ reporter) PMID:19597327
- gvd-1: (Nematoda Life Stage, in situ reporter) PMID:37310364
- idh-1: (Nematoda Life Stage, in situ reporter) PMID:15338614
- grl-27: (Nematoda Life Stage, in situ reporter) PMID:17076889
- bar-1: (Nematoda Life Stage, in situ reporter) PMID:15282167; (Nematoda Life Stage, immunohistochemistry) PMID:9716532
- nhr-23: (larva Ce, expression assay) PMID:33060131; (L1 larva Ce, expression assay) PMID:37129010; 1 more
- teg-1: (Nematoda Life Stage, immunohistochemistry) PMID:28180320
- F53A10.2: (Nematoda Life Stage, in situ reporter) PMID:18629017
- C54D10.10: (Nematoda Life Stage, in situ reporter) PMID:15338614
- spk-1: (Nematoda Life Stage, in situ reporter) PMID:15338614
- doxa-1: (Nematoda Life Stage, in situ reporter) PMID:23028364
- Y71F9AL.9: (Nematoda Life Stage, in situ reporter) PMID:15338614
- nas-3: (Nematoda Life Stage, in situ reporter) PMID:20109220
- adbp-1: (Nematoda Life Stage, in situ reporter) PMID:18780728
- rpl-7A (Large ribosomal subunit protein eL8): (Nematoda Life Stage, in situ reporter) PMID:15338614
- rib-1: (larva Ce, in situ reporter) PMID:28068429
- rol-3 (Protein roller-3): (Nematoda Life Stage, in situ reporter) PMID:23733356
- srap-1: (Nematoda Life Stage, in situ reporter) PMID:23733356
- sahd-1: (Nematoda Life Stage, in situ reporter) PMID:15338614
- igcm-1: (Nematoda Life Stage, in situ reporter) PMID:19341471
- akir-1: (Nematoda Life Stage, in situ reporter) PMID:30036395; (Nematoda Life Stage, in situ reporter) PMID:15338614

Further genes annotated to more specific terms (20):
cnx-1, cye-1, daf-3, dpy-22, hbl-1, kcnl-2, let-19, lin-14, lon-3, pak-1, pal-1, pax-3, peb-1, psa-3, scc-1, tcl-2, tlp-1, unc-130, vab-1, ztf-6

Identifier: WBbt:0005753
Parent terms: is a hypodermal cell
Child terms with annotated genes: H2R (12); H2L (12); H1R (12); H1L (12); H0R (9); H0L (9); V6R (21); V6L (20); V5R (21); V5L (22); V4R (21); V4L (21); V3R (20); V3L (21); V2R (18); V2L (18); V1R (18); V1L (19); TR (16); TL (17); male tail seam cell (2); se_male (1); se seam cell (2)
